Organism: Homo sapiens
Source: Harmonizome dataset TargetScan Predicted Nonconserved microRNA Targets
Set type: microRNA
Association: target gene-microRNA associations predicted using nonconserved miRNA seed sequences
Measurement: association by computational motif search

Genes (509):
PCDH8, CCT8, LMBR1, ZNF169, STAP1, GMNC, MATN3, FAM162B, NARS1, XIRP2, AFM, CPA3, ASAP2, CHGB, PCDH7, OXLD1, MYOCD, FHIP2A, GCM2, ZNF222, IRF2BP2, TRAF3IP3, MYCL, GPRC5A, DHX57,
GPM6A, ARL1, KRTAP1-1, PTCH1, KIAA0408, MECOM, TMED5, MAML3, ZNF333, MAB21L2, DENND1A, ALOXE3, HGS, AEBP2, NOP14, DYNC2LI1, ZNF879, DHRS7B, DNAJC22, CD109, JAM2, GATM, AHSA2P, NPAS3, TRNT1,
COQ2, KLHL4, MTRES1, ANKK1, CFAP100, KIF2A, RAPH1, FDCSP, LARP4, EVC, MTCL3, RNF185, EOMES, IFIT2, FADS6, STS, BBX, NUMBL, ALDH3B1, MICOS10, CERS5, TRIM40, PABIR3, LAIR1, STAR,
MTERF4, PTPRZ1, GLB1, C3orf80, TASOR, UBE3B, EIF5, CDK3, SULF2, STK10, STAMBP, VPS26C, SLC17A5, MSANTD2, LILRA5, NPM1, UBR2, PTPN2, SNTN, PPP6R2, TNK2, CTU1, EXOSC2, SRPRB, ANKRD35,
SMURF1, ZNF670, PRAP1, NRG1, SLC35G3, ZNF763, EIF3I, ANKRD45, PGBD4, JCHAIN, TBX4, C19orf84, USP37, PAG1, PTK6, HTR3A, C9orf85, DMBX1, SMC1B, HERPUD1, HAVCR2, CC2D2A, USP11, NPTN, LILRB4,
NPR1, THUMPD3, BMP8B, GCLM, SLC35D3, PARD3, GPRIN2, SAMD13, RIOK2, DHTKD1, FAHD1, OGDH, SEC22A, TNKS, TRMT10B, MAPK8IP3, BEND4, HEYL, EVI2A, TTC17, ANO7, PRKAR1B, MPEG1, MED23, DZANK1,
CDCP1, TIRAP, MRPL30, BCL2L13, IL21R, CAP2, MEAF6, C2orf15, GTF2H2, PSMD13, SNX22, ZNF135, TNFRSF19, APOF, CSF2RA, SLC39A3, ZNF865, NIT1, RGS4, GCAT, GPHA2, INMT, SHISA5, CFHR5, HTR4,
MTRF1L, TIMM50, CACNB2, SELENOV, SLC2A2, RPL30, PRR11, CREB1, KCNC4, CAVIN4, CASP6, RAB42, RHBDL2, LIMD1, PLPP5, EMC1, SLC19A4P, VDAC1, ZNF292, ITGAV, KRIT1, NCOA2, FAP, GRB14, ZFAND2B,
HCAR1, SMYD4, ATP6V0A4, ACOX1, AS3MT, BTF3L4, MAL2, SOWAHA, SLC4A1, P2RX7, DNAJC9, TNFSF14, IQCC, GALNT1, LILRB3, LINC02908, TM7SF3, C12orf76, CUBN, ZNF347, GHDC, ROCK2, CCL4L2, CCL4L1, PCDH11Y,
EIF3J, ZNF839, SNAP91, PBLD, ACP3, CSF1, C9orf40, PCDH11X, NYAP2, GGA1, ZNF197, LIAS, GP2, RMI2, MINDY2, PRG4, XTBD1, DMAC2L, MPRIP, IKBIP, JADE3, RNF10, RBM27, PRKN, DAP,
RFC2, EXO5, PKIA, TCEANC2, EHHADH, HS2ST1, SLC30A9, SWSAP1, MTFR1, SNRNP27, STK26, MTMR10, ZNF696, IL23R, CYP7B1, VASH2, TPK1, SPTLC1, VPS39, MTRFR, MARVELD3, ZNF749, TMEM132C, C22orf23, RAB2B,
ZNF549, MTAP, MOB3B, ZNF557, TGFBRAP1, SUGP2, SF1, TMEM38A, PPP1R3B, TAF4B, CELF5, SEMA6D, CFAP44, PLEKHG1, MECR, GNL3L, DDR1, NTRK2, SLITRK4, SIRPB2, BLOC1S6, KCTD5, MEGF8, UBE2QL1, JHY,
LAD1, PEDS1, NDUFAF7, ALX3, SPIN4, CHD7, ADD3, ZNF22-AS1, CNNM1, MORN2, CMBL, BIN3, SLC44A2, NKIRAS1, SLC44A4, THAP9, DCAF11, PCDH10, YPEL1, MYOZ2, SOX12, SLC33A1, HCLS1, TBX21, NTS,
MRPL57, RWDD2A, SMAD4, WDR46, TRAM2, ZNF234, RINL, GMCL1, IL4R, MKRN2OS, ORC6, PISD, SFMBT1, ITIH5, C15orf40, FRY, SLC9A4, HSD17B11, ANKFY1, GRSF1, MFSD11, GRM1, SLC7A14, OGA, SLC35E4,
PNPLA3, OCM, SMARCA2, HPSE, FBXL22, GJC1, MSH3, NHSL3, AMACR, PPEF2, PRR16, PRRX1, MSRB2, SMOC2, RNF146, GYG2, TUBGCP4, ERVV-1, SIPA1L1, DACH1, NPPA, MTPAP, DEGS1, PROSER1, OCM2,
CCN2, FFAR4, SWAP70, TCL1A, ARL16, HILPDA, ZNF397, TSC22D1, ADORA3, COX18, METTL2B, DTWD1, WSB1, MAP3K9, ZNF665, CEP41, KRTAP5-10, URB1, ARGLU1, TAF1L, TTC27, CTSB, HSPE1-MOB4, SNX29, ATP8B1,
FUT4, CXorf38, ITPKA, FAR2, ZNF320, TRIM72, USP49, SLC1A3, MOB4, TPT1, MYOZ3, CC2D1B, C9orf78, LGALS3BP, NCAPH2, CHST5, SEC14L4, KLHL20, ISG20L2, PCYOX1, MBTPS1, CSKMT, TMC7, FAM153B, CYCS,
LARS1, MAPK8IP2, PRKAG1, VPS4A, OVOL1, TEX264, ZSCAN23, TMEM221, CWF19L1, CENPF, EMCN, HIRA, DUSP8, SAR1B, PTGS2, KIAA1614, DDOST, IL17REL, ITGAL, PHKB, ETFRF1, MIEF2, PBOV1, DBT, SLC35D4,
AP1S3, DDX51, HPSE2, OAS2, RNASE4, CPED1, AP5B1, TNRC6C, UBL4A, XPO5, SLC25A33, ARHGEF9, ZNF552, CDK9, PCDH15, SGK1, FLJ44635, SERPINB3, FUT6, RFTN1, JAK1, CCBE1, FBLIM1, PRDM1, CALCA,
ATRNL1, ACSM2A, TRIM10, ABCC5, SMYD5, POLH, GPR155, RTL3, SLC31A1, KRTAP6-3, APOC4, LDB3, FOXP3, ASAH1, GPR26, MCOLN2, BBS5, TIPE3, RMND5B, ZNF483, PDGFD, ALG6, MAP1B, GGT6, SOX21,
FCF1, PRXL2A, BCAS1, GCG, ABRAXAS1, KLK6, ADAT1, CLCC1, SLK

Gene list: hsa-miR-125a-3p
Link: http://www.targetscan.org/cgi-bin/targetscan/vert_70/targetscan.cgi?mirg=hsa-miR-125a-3p
